# intermediate stratum of RtC

Organism: Mus musculus
Source: Enrichr library Allen Brain Atlas
Set type: genes expressed above or below the brain average in a brain structure
Resource: http://www.brain-map.org/

Up-regulated or higher (301):
Abca9, Abhd12b, Acaa2, Ace, Acsl3, Adamts19, Adarb2, Adcy1, Adcy10, AIM1, Ankmy1, Ankrd22, Ap4m1, Aqp1, Arhgap23, Arhgap24, Armc2, Aspa, Atg4a, Bach2, Bcl2, Bmper, C11ORF94, C19ORF38, C1ORF192,
C2ORF40, C3ORF18, C4ORF26, C4ORF47, C6ORF15, C6ORF201, Calml4, Catsperb, Cbx4, Ccdc125, Ccdc60, Ccdc7a, Cd82, Cd9, Cdc42ep2, Cdc6, Cdh23, Cel, Cfd, Chlsn, Cldn16, Cldnd2, Clic4, Cnksr3, Coch,
Col22a1, Corin, Cpa3, Creb5, Cryab, Cryba4, Crybb3, Csrp1, Ctps1, Ctrc, Cyp11a1, Ddah1, Dennd2c, Dlx6, Dpt, Drd1, Ecel1, Eif2a, Eml3, Enpp6, Epo, Ergic2, Ero1b, Esrrg, Extl3,
Ezr, F2r, Fam151b, Fam163a, Fam20c, Far2, Fem1c, Fgd5, Fhdc1, Fign, Fkbp10, Frat2, Frmd8, Fryl, Gabrd, Gad2, Galnt5, Galnt6, Gbe1, Gbp4, Rgs16, Gemin6, Gjc1, Glipr2, Glrx2,
Golga7, Gpr15, Gpr82, Gpx1, Grin2c, Grm3, Gsn, Gss, Gzma, H1f6, H2aj, Has1, Has2, Hcrt, Hnrnph3, Htra4, Hydin, Iah1, Id4, Igfals, Ikzf2, Il17re, Il36g, Il7, Inhbb,
Inpp4b, Inpp5a, Isl1, Itga1, Itgae, Kcnip1, Kcnj13, Kcns3, Khdc4, Kprp, Krt18, Krt27, Lama5, Lamp2, Lancl3, Lef1, Lgals2, LHFP, LOC101929327, Lrrc36, Lrrc38, Lrrtm1, Lrtm2, Lsm5, Mageb5,
Mcam, Mcat, Mefv, Megf11, Mobp, Mtrr, Myo1d, Naglu, Nell1, Nenf, Nid2, Nr2f1, Nup37, Oas2, Olig1, Omd, Opalin, Or10v1, Or1j1, Or1n2, Or52b4, Or5a1, Or6a2, OR7C2, P2rx1,
Pax6, Pbxip1, Pcdh9, Pcdha1, Pde7b, Pgm5, Pheta2, Phlpp1, Plch1, Plekha7, Plekhb1, Plekhg1, Plp1, Pmch, Pnoc, Pou4f3, Ppard, Ppp1r14a, Ppp4r4, Pramel13, Prkcd, Prlr, Prss41, Pstpip2, Ptpn7,
Pvalb, Rab31, Rab37, Ramp3, Rasd2, Rasgrp4, Raver2, Reps2, RNASET2, Rnf144b, Rora, Rorb, Rrad, Rrs1, Samd5, Sap30bp, Scin, Scube2, Sdf2l1, Secisbp2l, Sel1l3, Sema4d, Sema6a, Senp8, Serpina7,
Serpinf1, Sesn2, Sgk1, Sgk2, Sh3d19, Shd, Shisal1, Slc16a8, Slc22a15, Slc23a1, Slc39a13, Slc44a1, Slc45a1, Slitrk6, Snip1, Socs6, Sostdc1, Sox10, Sst, Stard9, Stk24, Stra6, Surf6, Syce1, Syt6,
Syt9, Sytl4, Tab3, Tac2, Taf7l, Tagap, Tbc1d22a, Tcf7l2, Tdrd3, Themis, Tifa, Tiprl, Tln2, Tm7sf2, Tm7sf3, Tmem232, Tmem236, Tnnt1, TP63, Tpd52l1, Tprg1, Trdmt1, Trh, Trim42, Trim59,
Trim65, Trpm1, Trpv4, Tspan2, Ttr, Ttyh2, Txn1, Ubash3b, Ucn3, Unc5b, Unc93a, UTP14C, Vamp5, Vangl1, Vegfc, Vipr2, Vwc2, Wdr5, Wdr64, Wfdc2, Wfdc5, Wipi1, Wnt3a, Zfp641, Zfp804a,
ZNF189

Down-regulated or lower (300):
Grp Aard Abca6 Abhd5 Acp6 Adam33 Adat2 Adm Afdn Ahctf1 Akr1d1 Aldh1l2 Alg1 Dao Apoc2 Art5 Asb5 Asb6 Tat Atg7 Bag4 Barx2 Bckdk Bcl10 Bcl6
Brca1 Brca2 Btf3l4 C10ORF88 C11ORF86 C18ORF54 C19ORF60 C1ORF68 C2ORF42 Ca5b Cant1 Cblc Ccdc15 Ccdc83 Ccl17 Cd274 Cd3g Cdk5 Cdkn1a Cdkn2b Cdx2 Cept1 Cfap68 Cibar1 Cldn9
Clec11a Clint1 Cln3 Cmbl Cngb3 Cnn1 Cnot4 Cntnap4 Cog4 Cog5 Cspp1 Cxcr2 Cyp7a1 D130043K22Rik Dab1 Dctd Degs2 Dennd3 Det1 Dnaaf5 Dnase1l1 Dnd1 Dok4 Dop1b Dram1
Dtwd1 Dtx1 Duoxa2 Dusp4 Ebf1 Edem1 Eid2b Eif2b4 Eif3k Emg1 Emilin2 Ephb3 Exoc5 Fam78b Farsa Fastkd5 Fbxl6 Fcho2 Fetub Fgf15 Fhit Fibcd1 Folr2 Fosl1 Foxk2
Fundc1 Fut4 Fut7 Fzd2 Garin5a Gas1 Gata3 Gatad1 Gba1 Gc Gcnt2 Gemin4 Gfpt2 Gimap4 Glce Gle1 Glt1d1 Gpx5 Gspt2 Gtf2a2 Gtf3c2 Gtpbp6 Hacd1 Hax1 Hipk3 Hnf4a
Hoxb13 Hoxb6 Hspa14 Igf1 Igsf21 Ints5 Ints8 Irgc Itgb7 Junb Kdm2b Klhl34 Klrb1 Kpna1 Lad1 Lman1l Lrrc4b Ltc4s Ly9 Lyst Lztfl1 Manbal Marchf4 Mbd4 Med1
Mlx Mpp4 Mrpl32 MS4A6A Mtf2 Mtus2 Naa15 Nadk Neurl1a Nlrc4 Nlrp5 Myc Nrcam Ntf5 Ntrk3 Nudcd2 Nufip1 Or52d1 Oxa1l P3h1 Paics Parn Patz1 Pcbd2 Pcdhb5
Pde3b Pdik1l Pex11b Pex26 Pfdn1 Pjvk Plk5 Rbp7 Polr3k Ppm1d Ppm1g Ppp4r3b Prdm10 Prmt7 Prnp Prpf3 Prph2 Prss12 Psmf1 Ptcra Ptrh2 Pxn Pycr1 Rab26 Rabgap1
Rbks Rc3h1 Rcan1 Rcor2 Rest Rfx1 Rfx3 Rnf144a Rnf19b Rnf40 Sag Rnps1 Rock1 Rpp21 Rrp15 Rtn4ip1 Scap Sec24a Sla Serac1 Setd4 Sfrp1 Sfrp4 Sgo2a Sh3pxd2a
Shq1 Slamf7 Slc22a12 Slc25a14 Slc25a29 Slc25a43 Slc38a12 Slc38a4 Slc38a7 Slc5a1 Slc61a1 Slc6a14 Slc6a15 Smg5 Snx11 Socs3 Sowahb Sox5 Spaca3 Spata7 Specc1l Sprr1a St3gal1 Stx17 Stx19
SULT1C3 Suox Susd2 Susd4 Syn3 Szt2 Tada2b Tbc1d23 Tbl1x Tcea3 Thap1 Thap2 Tlx2 Tmem117 Tmem150c Tmem39a Tmem9b Tmlhe Tpbg Traf7 Tram2 Trib1 Trim10 Trmt11 Trmt112
Trmt6 Ttll12 Tubd1 Ube2d3 Ubl4a Uchl5 Uck1 UGT2B28 Usp16 Utp3 Vps26b Wdr46 Wfikkn1 Wnt2b Wwp2 Yars2 Zbtb1 Zbtb24 Zdhhc13 Zfp583 Zfp598 Zfp628 Zfp64 Zfp661
